Gene set: SAP30 H1-hESC hg19
Species: Homo sapiens
Database: Enrichr library ENCODE TF ChIP-seq 2015
Set type: target genes near binding peaks of a transcription factor in ChIP experiments
Resource: http://genome.ucsc.edu/ENCODE/downloads.html

Genes (2000):
CES3, TASOR2, OGFOD1, LRRC34, MAIP1, PPM1E, SEC14L2, MIR301B, CDK8, BTBD10, TMEM87B, ATP2C2, FIBP, C22orf15, ZNF418, LYPD6, IFT52, CIZ1, VCPIP1, WDR3, FANCD2, SNORD48, RCAN3AS, CCDC82, DNAJC16,
COPG1, SAMD12, DNAJC1, MIR3124, SNHG10, RBM43, RPS12, SHC4, FAM111A, WWOX, ARSK, COL11A1, IFT38, VRK3, PNMA8B, ZNF544, LOC440600, DCAF12, DHX35, SAR1B, POLR1C, SLC51A, AFAP1L1, ARHGEF11, ZNF235,
FCF1, SESN3, NEAT1, LUZP1, PLPP6, NT5E, ORMDL2, ZMYND12, RAB5B, NUP153, RARB, DPYD, ANKRD34A, EFNB1, GAL3ST4, HSPA5, DMAC1, TBC1D23, MT1IP, DDX31, TIRAP, TXNDC12, ZNF833P, ST20-MTHFS, C22orf23,
WDR90, UCHL1, PPP2R5B, NDUFB8, AAGAB, PHF21A, MIR130B, C22orf39, TRAPPC13, ATF4, RSPRY1, C1orf159, NUMBL, ZNF382, FANK1, TCEA1, OCA2, MEPCE, PROX1, F7, SIRT2, MTCL3, SPCS2, TSLIG3C, NEK10,
CEP63, TEN1, CERT1, KAT6A, EIPR1, TPH2, ANO5, RC3H2, GART, VPS51, ZNF689, FAM156A, CHD8, WIF1, CAPRIN2, LOC100507373, SNHG1, SLFN5, ZNF710, UTP4, ZNF485, NEURL1, BNIP3L, LAMB2, MORN2,
ZNF808, ZNF844, DNAH9, HNRNPH2, LOC643770, SLC39A8, CRIPTO, EMC7, UBA6-DT, LOC645206, COPS2, LOC100507401, ZNF295-AS1, SRP9, ARHGAP19-SLIT1, THRAP3, ZNF79, USH1G, ECD, ERAL1, INTS3, GPHA2, TCHP, TENT5A, CCDC186,
WDR75, SVOP, SLC60A2, LOC647979, DHRS4, SNTG2, RIBC1, THOP1, SUMF1, NPM2, ZNF805, LNPEP, H3-3B, DENND2B, MPZL3, KLC2, TWNK, R3HDM4, SETDB2, TECPR2, GTF2H2C, ZNF585A, PTBP3, PRKAR1B, DNALI1,
SNORA16A, ORC1, SOX3, CNTN1, WDR26, TCF21, ZNF875, LRCH2, C1QTNF6, POP5, NFKBIB, LCMT2, KIF12, FSTL5, ZFP37, DPH5, CFAP36, PURPL, FAM50A, ATXN1, CCDC146, ARL1, MIR4767, ZNF417, VWA3A,
TRIP11, ZRSR2, CS, ZNF175, FKBPL, SPTSSB, NFYC, PPOX, DVL2, POLR2F, MIR3178, HEXA-AS1, AIFM1, C1orf54, USP45, GDAP1L1, ITGB3BP, NOP10, MARCHF8, PLA2G7, MFN1, AP3S1, PDE3A, MYL6B, LOC100128640,
GCC2, CFAP418, THAP7-AS1, SNORD74, TOMM40L, PLEKHG2, LOC92249, SLITRK5, VTRNA1-1, GLT8D1, ENTREP1, WDR31, TRPS1, CYB561D2, SNAPC5, POLR2B, LAMTOR1, FBXL12, KDM5B, PGS1, FAM8A1, TAF6, ZIC3, FUCA2, RIPPLY2,
SNORD54, CETN3, ARID1B, TMEM128, CHMP4C, NBR1, IQGAP2, TUSC2, ZNF682, TNFRSF10D, CCNL1, MRPL19, MTF1, CLPB, CTDNEP1, STAG3L4, FBF1, RPAP3, TRIB1, HMGN2, HEBP1, CGGBP1, NIPSNAP3A, TEN1-CDK3, RIPK4,
MRPS9, MIRLET7I, SCRT2, GYS1, PRUNE2, REV3L, AIP, CNIH4, C1orf74, CCAR1, CFAP300, LINC00472, CD68, HELZ, C19orf81, CPEB4, SEC61B, PEX7, METTL6, NBR2, RPL4, TMEM215, ZNF799, SELENOK, SCPEP1,
LINC00265, CTSL, HPGD, PRORP, CFAP161, UTP14A, SLIRP, ZNF595, GDAP2, GOLGA1, NPHP4, TTC31, LIN7B, LNP1, SUB1, CNOT2, HSPB1, NUDT16L2P, PPRC1, RBM7, GALNT3, NDUFS1, ABHD13, USE1, ZNF777,
DNASE1L1, LOC100133957, SFT2D1, PWWP2A, PIGS, SCN4B, TRIM45, ITPR1, LOC283481, LRFN5, SWI5, LOC100507218, CDK11B, FHIP1B, PIP4P2, SEPSECS, MBNL1-AS1, DYRK1A, MTHFD2L, LOC93622, DMRTA1, DGKH, TBCEL, DAB1, LDHD,
CA13, COL8A1, RPL22, ACO2, SLC25A19, ZNF112, PAM, BRWD3, DDB1, HS2ST1, DDOST, AHCTF1, NOL7, DCLRE1A, CWC27, REXO2, LOC729852, RPL35A, FOXN2, DNAAF1, MIR4769, ERCC3, NOCT, RXFP3, MED13,
RIMOC1, HID1, GTF3C4, ARMCX5-GPRASP2, LOC100289341, ZNF132, ZNF81, LOC100507588, TRIM2, ZNF629, PIGC, SLC38A10, ZFC3H1, UBAP2, PBRM1, HCN4, LRRC1, CNOT9, USP20, RPL28, TTC41P, CDC123, SUPV3L1, STK36, ZNF398,
PAH, EARS2, RSPH4A, TIMM10, XKR4, NDUFB5, LSM3, CDX2, FAM133B, LOC148189, APOC1, CAPS2, PSMC4, ATOH1, MACROH2A1, AFG3L1P, LOC283143, ASF1B, TPCN1, ZNF460, NAA60, RAB38, EID2, GNL3, LOC100506874,
NUDCD1, NOP14-AS1, GASK1A, GSTM2, TMEM41A, TMEM115, EIF5A, ZNF625-ZNF20, SNX32, ZNF491, MIR1258, PHB1, COPS7B, SSTR2, SV2C, PGM2L1, CX3CL1, PDCD7, B9D2, MVD, H2BC6, HEATR5B, ARHGAP42, ZNF493, EVC2,
MRC2, RPS6KA4, TMEM179B, BIVM, EDN1, UEVLD, PIK3R3, SIRPA, XRN2, LOC100287177, PIMREG, TCP11L1, RBBP5, HBEGF, ABRACL, KIAA1549, LOC100131094, PIBF1, RPIA, DAB2, SLX9, LIAS, PARK7, C3orf38, NUMA1,
RSPO2, MRPS21, PIKFYVE, CCDC159, C11orf52, SAMD14, FAM149B1, RRP15, UFL1, CNIH1, KIF18B, MAX, SMIM26, EVX1, SLC25A46, CRY1, MAPK15, FBXL8, ARL6IP6, IFIT5, PACRGL, COA7, REXO4, RIN1, NUDT6,
RNF181, LINC-PINT, PITPNB, KLHDC3, LOC154860, C6orf118, NPC1, STK16, SMARCA1, DUSP14, CITED1, COX15, PEX11A, STX4, RNASEK-C17orf49, MTREX, GMPPA, LOC100130950, DNAJC24, ATP6V1D, FAM168B, TMCO1, PHTF2, ATP10D, TMEM18,
NUBPL, XPC, FHL1, MSC, ATG4A, FGF5, SPHK2, ATP5MK, LOC100294362, RPS6KA6, ZIC5, DDX10, LOC729156, RCOR3, ZNF525, IFT22, LURAP1L, TSPYL1, LAPTM4B, CDK7, ZNF764, PELP1, TRAPPC2, RFT1, ZNF563,
TEDC1, YAE1, IFITM2, SAMD15, SLMAP, LMBRD2, GPATCH11, PLAU, YIPF5, RUNX1T1, ENTR1, POLG2, MDH2, DNAAF2, ZNRF2P1, IP6K1, CPSF2, HMG20A, ZNF860, WDR54, TACO1, ALG3, VDAC2, MAMDC2, ZNF432,
H2BC8, DEPDC4, RNF182, LATS1, STK4, RPS6KC1, NTHL1, HAP1, HCK, CFAP251, CIT, EXOSC8, POLB, SPAG17, MIR4505, PLXNB1, GNPTG, TBC1D12, OSBPL10, NADK, GAB1, AP5Z1, SHISAL2B, METTL16, ETS1,
LOC100505826, LOC283731, AP1M2, GFM2, KIF3C, H2BC15, TEP1, SH3BGRL3, ZSWIM8, FOXJ1, ARIH2OS, CDIN1, PCDHB1, POLA2, SPATA17, DCDC1, APOM, AREL1, RILP, LRWD1, RANBP2, PPP4R3B, PTCD2, GNAI3, ISG15,
MIR1181, BDKRB2, SPRED1, ZBTB3, LOC253039, ATF7, RBM39, CHRDL1, GTPBP4, NTRK3, USP39, CCDC181, GPR61, RNF20, QTRT2, ACBD6, ATP13A2, LGALS8-AS1, ZNF501, CDC42EP3, SMYD3, PLEKHM1P1, FAHD2A, GTPBP3, FDXACB1,
CCNDBP1, ZNF106, MDGA1, MIEF1, PEX26, LOC387723, GJC1, CELSR3, PIK3IP1, RFWD3, DCAF11, VTRNA1-3, CRB3, IRGQ, LOC340544, PBXIP1, SEPTIN6, TRAFD1, SEC24C, FUT9, OPTN, CCDC43, CHAC1, C8orf44-SGK3, BLOC1S3,
FAM185A, TLE3, PCNX3, DNAAF10, MRPL43, TTTY14, TWIST1, SAYSD1, LOC100505648, B3GNT9, H2BC7, ARG2, STARD4, MRE11, PDE8B, RPS9, NSG2, REL, YIPF4, BCO2, TFAP2A, ADAMTS17, LOC100306951, NDUFAF4, FTSJ1,
HELQ, GPR137, TSNAXIP1, RNF25, FAM81A, YIPF6, PPP4R3A, KLHL18, GOSR1, FBXL9P, LOC100130522, LOC100507064, SLC38A7, HEATR1, LOC643037, RPL9, MARCHF1, FASTKD2, ZNF568, B3GALT5-AS1, CDHR2, GABPB2, TATDN1, LEPROT, MYCNOS,
IWS1, METTL1, RARA, ACOT8, LINC00526, FLJ30679, RPL7L1, ZNF114, LIPG, WDR17, UBXN7, BEX3, WARS1, IFT74, MAD2L1BP, FBXO27, WASHC2A, CCDC171, CEP152, CFAP20, PRSS35, GPBAR1, SASS6, CNTNAP1, ZNF345,
AGPAT4, SERHL2, SSTR3, IL17RA, CEP192, EMSY, SMARCD1, SHPRH, CCDC66, PCLAF, TIMP4, TIGD1, NOP53, FOSL2, WDR4, DHDDS, ZNF829, APOOL, ZNF487, FASTKD4, PYY, LOC401980, ARMC3, GPR139, DCHS2,
DAP3, FLJ43390, KHDRBS2, INO80D, PORCN, NUP155, TNFRSF10C, CNPY2, SUGP2, ENDOV, MCOLN1, MRPL37, NAGA, GOLPH3L, CDC14A, L3MBTL2, EPHA10, DSE, ZNF778, OXGR1, MANBA, SLC25A14, CEP250, BMP3, PHAF1,
AUNIP, PEF1, MIMS1, C17orf75, SMIM11, ZNF622, ZNF461, DTL, SHOX2, FXYD5, NUDT15, COL24A1, BEND5, DDX60, SFPQ, ITPR2, ZNF577, ZNF252P, LETM2, DRG2, CDC25C, MAPDA, NUP160, XTBD1, TMSB4X,
SRRT, CEP89, IST1, ZNF793, DNAI2, LOC728066, SNORA50C, PAN2, PIAS3, PQBP1, RBM14-RBM4, FLJ37035, ARHGEF40, ZNF446, ACCS, KIAA0825, ZCCHC17, ZBED11, ARL3, MOV10, TTLL6, DNAH12, RDH13, BRCA1, DEPP1,
FOXM1, NUMB, NDUFA9, KRABD5, ETFRF1, GNAL, THOC1, ZNF133, AGO1, SEMA3B, ZNF677, TSC2, RNF121, MAB21L2, EFTUD2, PCDHGC4, PTEN, NRIP2, TMEM253, TP53BP1, SZT2, AK8, TIMM10B, EMC8, HSPB9,
MID2, CXCR4, LSM14B, GALNT6, GSPT2, PEX16, GLMP, ZNF350, RHBDD3, SIDT2, DCTN5, PPP1R3E, OTUD5, JMJD1C, RAMAC, MT1X, ASB3, KRR1, TMTC3, LOC100505549, PRR19, PRKCSH, DNASE1L2, ZNF823, VEZT,
HELB, GPAA1, PCDHGB7, CCN3, UBE2G2, UQCC3, ESF1, LARGE2, RPS13, GOLGA3, MEIS1, NSDHL, AHCYL2, HIGD2B, IL12RB2, MEOX2, DNAJA2, MRPL20, ACSL6, TPR, ANP32B, PITPNC1, CHAT, APBB2, CCND1,
MYO1C, MARCHF6, SNRPF, RING1, NET1, RECQL5, LOC100288069, PPWD1, PCDHB2, KIF6, MPHOSPH10, NFATC2, PIK3R4, LOC286189, CEP126, RPS5, ZNF718, CIMAP3, ATP5F1C, NUDT21, TFAM, BOD1, GPN3, TMEM203, XPO7,
KCTD7, POGLUT2, PSMD5, DCAF6, SVEP1, HYCC2, ZNF646, GTF2A2, PHB2, MIS12, ATG2B, PODN, PHPT1, MC1R, CDIPT, LOC401397, ZNF347, DEPDC7, LOC144571, CFAP44, PRDX2, EXTL1, CYB5R5, CSTF2T, CLCF1,
BCL10, DUSP10, METTL8, VWA5B1, EMC2, KLLN, BTC, MCCC2, SYVN1, ARHGAP24, FEM1A, ATAD2, METTL4, LOC100289509, TMED7, PDAP1, PLCXD2, AURKA, ALKBH4, COG7, TMPO, PRSS23, STT3A, DDX20, ZNF141,
RIGI, BMF, DNAJC18, ZNF700, GLRA1, DNAI7, DNAJC6, RSRP1, NFKB1, POLR2K, PFKFB2, TBCK, LOC729178, RPL18, MEGF8, ZNF23, DUS4L, IL15, LOC113230, IQCC, S1PR1, ZNF846, PCGF1, STYXL1, ARMCX1,
MRPS23, CSDC2, FER1L5, ZBTB16, ARHGEF10, GABPA, ZNRF2, VPS50, COQ10A, MBD5, SLC12A9, NRXN1, BTF3, MRPS18A, PFAS, SF1, DNAH3, PCDHA13, BIRC2, RAB18, ZNF628, HARS1, ZNF415, ZBTB18, UQCRQ,
JKAMP, GSTCD, SNORA17A, EPHX2, GGTA1P, PSMD10, ZNF526, IFT70B, MRPL11, STOML1, KIF15, PCDHGB6, DHRS3, ZNF691, PNRC1, VWA5A, ZCRB1, QARS, DNAJC13, KRT19, POLI, WDR5B, THOC5, ENTPD7, CROT,
TYMSOS, SKIC3, FAM174A, TMEM178A, ZNF324, NXF1, SEC22C, POLL, TMX3, FBXL19, WDR25, TTC8, YIPF3, ZBTB11, EWSR1, C11ORF48, DLD, CAMK2D, EPB41, SFT2D3, UCKL1, LYSMD1, GRIA1, FAN1, PLGRKT,
CEP44, CCDC60, FOXN4, KIAA0408, ANKRD26, PPIL3, ARHGAP6, DCAKD, ATP6V0B, UFM1, CCNA2, SUPT3H, GRIK1, OXNAD1, RNASET2, EDNRA, RBM18, RARG, CALML4, VBP1, CYBC1, PARP16, MAP2K7, ARL6, ZFP69B,
BTBD17, C2CD4A, YBEY, SH2B1, LOC100129387, PLS1, MCOLN3, IFITM3, VPS13C, TFIP11, DLX4, RIPOR2, CINP, ZNF425, APAF1, NUF2, GALNT5, MGC16703, NABP1, PML, COQ8B, SRSF4, FAXDC2, NAA20, CLDN19,
USO1, CIRSR, TMED7-TICAM2, MDH1, SLC46A3, VIRMA, NUBP2, PLEKHB1, SLC7A8, PEX6, MIR933, MAN1B1, ATM, LOC100131067, C15orf40, FH, HYDIN, MPI, EEFSEC, STX7, BBS4, SLC35A2, MAPKAPK5-AS1, BANF1, MPV17,
ALS2, CCDC138, DOLPP1, GFPT1, SIX4, WDPCP, GOLM2, MDGA2, CIMIP1, LOC391322, FKBP15, SEC14L5, BATF2, ZNF599, SLC25A51, ADGB, JAK2, PRPSAP1, HSDL2, SPEF2, MUL1, DDIT4L, HIRIP3, SUZ12, PARP9,
SGMS2, ANKRD17, GRHL2, ALG14, CFAP53, ZNF708, ZNF614, CGAS, LOC729678, ZKSCAN8, IFT88, CRY2, UBE2V1, TEX10, LOC100128338, RPL15, DRC4, LRRC49, NEMF, GTF3C5, RECQL, OAZ3, SETD7, GABARAP, INTS12,
WDR62, CCDC81, JAM2, TTC23L, NHLRC2, JAM3, P3H1, TMPPE, ARHGAP31, AMOTL1, HMBOX1, ADAR, NEGR1, M6PR, SLF2, RAP1GDS1, ZNF815P, VAMP8, LOC100302650, PSEN1, KBTBD3, NEURL2, TGFBR2, SENP2, LOC728723,
LOC100507462, CAMKMT, RBM14, CDC23, UGT3A2, ALG2, ELP5, PUM3, GGA1, ZNF396, LRFN2, LOC157627, ZNF611, IDH3B, CCDC61, TBK1, SLC30A10, ZNF843, LOC400084, PRPF31, CHCHD5, NOVA1, YWHAZ, CENPQ, ZNF581,
COX17, LOC400027, NEXMIF, CWC25, FGGY, LOC339290, LINC00612, LOC150776, EFCAB6, LHFPL6, ZNF142, PISD, RHNO1, INSM2, DUSP18, UQCRC2, PANK2, CFAP47, ISG20, SLC30A5, DNAAF11, SETDB1, CNTNAP5, RPS19, COPB2,
COLGALT1, AKAP8L, PYROXD2, TKFC, ANK2, NONO, LRRC15, TCP11L2, LOC100289511, ARL6IP1, TUBA1A, GANAB, DZANK1, TRIM59, L1TD1, RBKS, EEF1B2, LOC100335030, CBLL1, POM121L2, LACTB2, HEXA, TXNL4A, PCP4L1, TMEM43,
CDC37, ICA1, RCBTB1, TAF3, APEH, PDE4A, GPR37, KCNJ5, EPHB1, CIMIP5, LIG3, DYM, ZNF781, TRIM41, ZNF8, CCDC40, SCYL2, CDKL2, ZCCHC9, DPCD, ZNF174, ZBTB49, ATP6V1G2, ST8SIA4, CALR,
PMS1, CFAP90, CNST, H4C3, DNMT3A, ASB16, SRGAP1, H3C8, CREB1, C2CD3, LOC219347, COL25A1, AP4B1, DNAH6, ANKRD35, NSG1, LOC100128811, POMP, SCARNA2, LOC283922, STAP2, FGF20, SNRPG, RPRD1A, SDF2,
UBXN1, TNFRSF10A, ALG9, NCOA4, RSPH14, ISY1, SPMIP5, MCM8, ASH2L, PAPPA, HAPLN3, SACK1G, SGO2, PARPBP, ADCYAP1, PYCR2, CYP51A1, LOC145783, DOLK, FAM229B, MMP14, MUTYH, LOC100506713, SLC30A1, TRIM11,
EHD1, PI4KB, SPNS1, POU2F2, ZSCAN31, ALKBH1, DUSP12, PLXNA4, TMED4, LOC400752, CDK11A, C9orf72, AASDHPPT, EID3, LOXL1, CFL1P1, SYNDIG1, KIRREL1, CAPZA1, LNPK, POP1, ZNF709, MTMR8, IARS1, ZNF484,
HOGA1, GEM, MTERF1, GRIA3, ZNF790, DPPA4, TOR1A, MAN2B1, ZNF226, DGCR6, DHRS4L1, PCDH9, ADAT2, NPR1, CCNT2, SUCO, GADD45B, KRIT1, FLT3LG, EOLA2, MIR423, CBLN3, LOC283050, TIMMDC1, GCM2,
NSUN3, TMEM63C, IFI35, MKRN2, APOLD1, FBXO38, SLC35F4, ZHX2, STOML2, NDUFB9, ROMO1, PYCR1, TTC29, CCDC34, PELI3, DHX29, RFC4, FARSB, MRPS17, PRC1, DNAI3, SMIM7, SRGAP3, PILRB, VPS13B,
MRPL32, NDUFA13, TMEM132C, CARD8, PDE4B, GFOD2, GPALPP1, SACK1D, OFD1, ELF3, BCAS3, CAAP1, RBM12B, TRIM32, ERICH6B, MIR367, NUFIP1, SAP30BP, TTF1, GNG5, HDAC2, THAP9, PLAAT1, RORB, ILK,
COX4I1, NOP9, YWHAH-AS1, BIN3, CNOT7, TBC1D22A, ZNF497, MGST2, SIAH3, GTF2H2C_2, DDX55, MAD2L1, YY1AP1, SHLD1, RSPH9, SZRD1, CKAP2, LINC00921, CDK13, KDM8, AIMP2, ITSN1, CHL1, MIB1, USP3,
EAF1, CTAGE7P, LOC283392, TCEAL3, HILPDA, PIR, CALCR, RSL1D1, IFT43, SPRING1, DEDD, TSR3, STK11IP, NUBP1, FBXO28, FGD4, TGS1, ZNF625, ATP13A1, NSUN5, TRIP4, LOC284798, NADK2, SPATA32, TMEM167A,
LDLR, NUP88, NUP62CL, PTDSS1, ABCC5, TYW3, PELO, CCDC83, TOP3A, TMEM62, PHACTR4, TBC1D8, PAIP1, TRIM46, DIS3, ZNF214, ENO4, H4C5, S100PBP, PEMT, MRPL44, GMNC, PIGM, MPLKIP, SMIM20,
PBDC1, SPATA2, BBS10, FLJ22184, SV2B, DTWD1, HIBCH, NDUFB2, CCDC163, ERLEC1, DLX2, FN1, NIPAL1, FBXL18, CYB5B, CD99L2, ZNF579, ARHGAP19, INPP1, ZNHIT3, DNAJC28, SMYD5, GRHPR, AP3B1, FBXO48,
VTI1A, TEKT1, CCDC120, POLR1H, TMEM232, NME5, RNF146, NARS1, GTF3C1, COTL1, SLX4, FAM13C, BTAF1, NDC80, RABGGTA, NIPSNAP3B, SPACA9, ZNF543, BPNT1, FIGN, SLC3A2, HARS2, BIRC3, PDCD6, ZNF697,
FAM167A, HDHD5-AS1, ZBTB6, UBL7, ABCF2, ARB2A, TRAPPC4, PPP1R35, GUF1, C18ORF21, CARS2, ZNF613, WNT5A, NSL1, PDHB, USP5, UBL4A, GPR162, TMUB1, CDCA5, PTPDC1, KRCC1, GTPBP10, TMEM214, TMEM243,
TTK, SKP2, CERKL, ZNF10, NARS2, NDUFAF5, KRT8, DESI1, EIF4G1, ZBBX, METTL2A, RCAN3, DNAJC25, JADE2, ARMC6, CAP2, CLP1, DDX39B, FGF14-IT1, ZNF630, P4HTM, PHC1, LYAR, KLHDC4, BBOF1,
WDR93, ZFP36, RPS21, LMOD1, SLC61A1, STRIP1, WBP1L, HOATZ, CDH9, MNAT1, RIOK2, GRB7, DDN, MASTL, DUSP19, COQ5, ZNF669, STRN, AQP3, RNF138P1, TLL1, ISY1-RAB43, PTGS1, MED14, LETMD1,
KIF9, ERCC1, AFG2A, PTPRO, SSC4D, ST7L, TAGLN2, RPGR, USP9Y, NEIL3, ARFIP2, ORC3, SYCP2L, ADCY2, RRP7A, VTA1, DARS1, C5orf24, ALKBH2, ZNF528, GTF2F2, CCDC28B, MIR196B, GLA, KIRREL2,
IP6K3, CMTM3, TBKBP1, TUBE1, CEP162, DNAJC25-GNG10, KIF3B, SNRNP200, ZNF45, AP5S1, TBCB, CATIP, DIAPH3, NVL, SNX5, EN1, NOSIP, C6orf52, DRC7, PSMC5, ACTR2, RABIF, ZNF451, DBX2, SLC25A27,
HPDL, BUB1, NARF, ZNF529, PGBD2, TMEM53, MMUT, NUP188, FBXO32, TMEM68, NUDT8, ZBTB8B, DIRAS2, MIR191, EFCAB7, LOC100287036, MTFR2, NDRG1, TBL1X, PMEL, CIPC, PDSS2, SGCZ, RASSF6, POT1,
CEPT1, CLASP1, RPL22L1, SMC2, RRAGC, NCKIPSD, INO80C, LOC648809, ATRIP, CBX3, FBXW2, SHOC2, RNMT, PALS2, SLC26A2, PROM1, MDK, SERPINE1, KBTBD8, HMGCR, HEMK1, RPS28, ATXN7, NDOR1, COL1A2,
CDH7, PYGB, POLD4, C19orf44, ALKBH5, ST6GALNAC6, DUSP7, GSK3B, RPL7, SKA3, FHIT, SCRN3, RBM3, LIG4, MIGA2, ZGRF1, ZNF264, SPEF1, MIX23, VCP, ALG12, HECTD3, EXOC8, DNAH10, USP31,
NKAPP1, ENTPD5, LOC100129620, LOC100130581, PTPRG, SFXN2, INKA1, PTGDR, WASHC2EP, PPHLN1, TIGD4, PJA1, WDR55, ZNF813, CD55, MIR2277, MXD1, FICD, UHRF2, ERAP1, LINC00574, SHC3, NDUFB3, SH3RF2, EMC1,
SIX6, NSRP1, NUAK1, WDR83, CKS2, SNX29, MT1F, DDX47, C11orf16, NDUFAF3, SETD4, VPS37A, MED8, CISD1, ZMPSTE24, UNC5A, ATL1, IKBKB, PASK, ZNF774, DYDC2, TAF9, ZNF575, C8orf44, P2RX7,
DRC8, TEX26, ZNF44, UPP1, MTRF1, SLC5A5, PRR13, NF1, PLCB3, PPARGC1A, AGAP2-AS1, DCTN3, EIF2A, HSPA13, LARP7, ARHGEF19, SEM1, CCDC191, MRTO4, PSME1, TBL1Y, SHBG, GOLT1B, LAMTOR3, FUZ,
PDCD6IP, LRP6, MIR148A, STX17, YBX3, AKT1S1, TAPT1-AS1, PARP15, MAP7, TMOD3, PEX3, ATG12, LOC200726, ZBTB26, LCLAT1, ZNF883, MACC1, COL4A6, SLC16A2, SAXO4, CLUHP3, CHCHD4, NSA2, RBM42, SLC19A3,
ATOH7, TRMT61B, PPFIBP1, UFSP2, CENPH, REM2, C1QTNF1, PMPCA, RPS14, C20orf96, OSBPL7, BROX, CCDC77, CCSER1, ZNF319, PPP2R5D, NCBP1, GRIN3A, BOC, NEK2, APEX2, TYW5, CALCOCO1, EXPH5, DDX12P,
TOX3, GRPEL1, TMEM9B, EFCAB10, OAT, PARP14, FAAP24, TATDN3, CCDC117, ZMYND11, ROBO2, LRIG2, PDE4DIP, LOC400940, LOC641467, POLR2J, ULBP2, S100A10, RNF220, NFKBIL1, TSG101, RNASEK, NOP16, ZNF791, CRACR2B,
ULK4, CHTF8, TASP1, RAD51, MYOCD, UPK3B, LTAP1, RPL14, COL13A1, ATP6AP1, MCHR2, MAP2K5, PALB2, FBXW9, HEXIM2, ADGRG6, GOLGA4, ZNF792, CTH, BCL11B, DZIP3, HTR3A, ASB7, CCBE1, BEND4
